Transcription factor: PRDM1 (PR/SET domain 1)
Species: Homo sapiens
Database: ChEA3 tissue library, upper GI
Content: genes co-expressed with the factor in samples of this tissue

Co-expressed genes (300):
ZNF812P, CEACAM1, LYPD3, IL1RN, EHF, IVL, DSG1, SCEL, POF1B, KLK11, PRSS27, TNPO1P3, CA12, SERPINB13, DUSP5, A2ML1, CRYBG1, PLEKHM1, MXD1, S100A14, EPHA1, C6orf132, SPRR2A, KRT78, MFSD1,
CYSRT1, FAR2P4, GBP6, TMPRSS11E, GRHL1, GRB7, MAL, PTK6, SDR16C5, RGPD8, CRYBG2, NCCRP1, SERPINB1, UBASH3A, ADH7, EPS8L1, SNX18P24, SULT2B1, EVPLL, KRT32, PRSS22, ERO1A, DIO2, SPINK5, RASSF5,
TMPRSS11D, TGM3, SPRR1B, IL36A, ABLIM1, GGTA1P, MUC21, RHOV, KLK13, TGM1, SPRR2E, DSC2, MPZL2, TMEM154, PCARE, CERS3, IL1R2, SCNN1B, DSG3, GJB6, GRHL3, TMPRSS11A, ITPR2, GALNT14, IL36R,
EMP1, PPL, RHOT1P2, CIMAP2, ZPR1, SPRR2D, ITPKC, CNFN, IL20RB, NIBAN2, TMPRSS11B, PADI1, IKZF2, EPGN, SBSN, ZNF75BP, ACTL10, CSTA, EPHX3, KLK10, H4C2, ECM1, CEACAM5, DUOXA1, GJB2,
CRNN, TNPO1P2, RP11-368J22.2, CLCA2, ALOX15B, CAPN14, SPNS2, CLDN20, SERPINB11, DSC3, ANXA1, AGGF1P3, DAPL1, S100A2, BHLHE40, SRSF5, SACK1C, CTD-3105H18.16, EPHA2, TRIM29, EVPL, DENND2C, ANO7L1, RNF17, SLC22A13,
RHCG, MAB21L4, DUOX1, HMGCS1, CLIP1, HOPX, CNTF, ACOX1, ALS2CL, AL772307.1, CYP4F35P, CLCA4, KRT13, IL36RN, DDX11L2, CRCT1, RP11-428P16.2, CCR9, TIAM1, RP11-452D2.1, ME1, RP11-460N20.4, XPO6P1, DOCK9, OTOP3,
RPS10-NUDT3, GLTP, CAST, CRISP3, DNAJB12, USP6NL, ABHD17C, SNX18P14, RPL12P9, PDZK1IP1, S100A9, RPL7P46, SACK1B, FHIP1A, H3C8, HAUS6P3, KRT4, UTY, HMGB3P31, ETDB, ASCL4, YOD1, AL513122.1, RSL24D1P1, TMEM97P1,
KRT16P1, RP11-569G9.7, TTC9, AL022578.1, KLK12, DDX43P1, S100A16, RP11-343C2.10, ATP13A4, MAST4, NHLH2, UGT1A8, SPRR3, ADGRF4, DCAF13P3, KLRC4, ITSN2, ENDOU, TP53TG3C, PGLYRP3, AC007041.2, LDHAP2, SDCBP2, RAPGEFL1, FETUB,
FABP5, SPRR1A, FAM135A, KRT16P3, GNA15, GRAP, RP11-668G10.2, GPR157, SPRR2F, ANKRD20A11P, VAV3, FHP1, TMEM45B, ZNF750, PGD, MAP3K9, ELK4, RP11-473P24.2, RARG, SNX18P3, PLA2G3, RAB10, NLRX1, ITGB7, EYA2,
ARHGAP27, H2AC11, S100A8, ENPP7P11, TMPRSS11GP, NAMPTP1, GABRE, ACTG1P12, RP11-390P2.2, NR1D1, GBP2, LLNLF-173C4.1, PCDHGC4, ZNF185, CEACAM7, PNLIPRP3, KDM7A, HERC6, LYNX1, AC004951.5, PKP1, STAG3, BRD7P5, RNF224, SERPINB3,
UPP1, GIPC1, ZBED2, EPS8L2, IFFO2, ALOX12, FCER1A, CLIC3, XG, SLC34A3, MINK1, BBOX1, PRRG4, FLG, SCNN1A, IL36G, RNF225, TTC22, VSIG10L, SORT1, TMEM79, PROM2, KRT15, P2RY2, FOXN1,
FAT2, FUT6, SERPINB2, NLRP10, RELCH, UGT1A7, PLK3, OSTF1, WNK1, H2AC16, SPTBN5, EREG, GABRP, PI3, NPEPPS, CTA-313A17.3, C15orf62, SLC6A1, NEK8, SUSD4, CHRNG, S100A7A, ZBTB7B, POLR2MP1, EXOSC3P1
